GO term: positive regulation of T cell activation via T cell receptor contact with antigen bound to MHC molecule on antigen presenting cell
Species: Sus scrofa
Database: Gene Ontology annotations
Description: Any process that activates or increases the frequency, rate or extent of T cell activation via T cell receptor contact with antigen bound to MHC molecule on antigen presenting cell.
Identifier: GO:2001190
Synonyms: positive regulation of T lymphocyte activation via T cell receptor contact with antigen bound to MHC molecule on antigen presenting cell; positive regulation of T-cell activation via T cell receptor contact with antigen bound to MHC molecule on antigen presenting cell; positive regulation of T-lymphocyte activation via T cell receptor contact with antigen bound to MHC molecule on antigen presenting cell
Parent terms: is a positive regulation of immune effector process; is a positive regulation of immune response; is a positive regulation of T cell activation; is a regulation of T cell activation via T cell receptor contact with antigen bound to MHC molecule on antigen presenting cell
Regulates: positively regulates T cell activation via T cell receptor contact with antigen bound to MHC molecule on antigen presenting cell
Aspect: biological process
Evidence codes: IEA electronic annotation

Genes annotated directly (2):
- CD81 (CD81 molecule): involved in, IEA
- SLA-DMB (swine leukocyte antigen complex, class II, DM beta): involved in, IEA
